Compound: indirubin deriv. 7a
Species: Homo sapiens
Database: DSigDB
Evidence: ChEMBL activity

Targets (23):
- KDM4A (lysine demethylase 4A): Potency 3162.3 nM
- CBX1 (chromobox 1): Potency 2818.4 nM
- CYP3A4 (cytochrome P450 family 3 subfamily A member 4): Potency 7943.3 nM
- MAPT (microtubule associated protein tau): Potency 8912.5 nM; Potency 2238.7 nM
- ALOX5 (arachidonate 5-lipoxygenase)
- PTGES (prostaglandin E synthase)
- NFE2L2 (NFE2 like bZIP transcription factor 2): Potency 10322.5 nM
- SMN1; SMN2: Potency 15848.9 nM
- THPO (thrombopoietin): Potency 251.2 nM
- ATAD5 (ATPase family AAA domain containing 5): Potency 919.6 nM
- SENP7 (SUMO specific peptidase 7): IC50 5600.0 nM
- RECQL (RecQ like helicase): Potency 28183.8 nM
- MPHOSPH8 (M-phase phosphoprotein 8): Potency 3548.1 nM; Potency 5972.8 nM
- EHMT2 (euchromatic histone lysine methyltransferase 2): Potency 4466.8 nM; Potency 8436.8 nM
- MAPK1 (mitogen-activated protein kinase 1): Potency 10000.0 nM; Potency 28183.8 nM
- TP53 (tumor protein p53): Potency 12589.3 nM
- RAB9A (RAB9A, member RAS oncogene family): Potency 3662.6 nM; Potency 3548.1 nM
- PKM (pyruvate kinase M1/2): Potency 15848.9 nM
- BAZ2B (bromodomain adjacent to zinc finger domain 2B): Potency 3981.1 nM
- USP2 (ubiquitin specific peptidase 2): Potency 12589.3 nM
- MTOR (mechanistic target of rapamycin kinase): Potency 5211.9 nM; Potency 2328.1 nM
- NPC1 (NPC intracellular cholesterol transporter 1): Potency 2909.3 nM; Potency 3548.1 nM
- EPHX2 (epoxide hydrolase 2)
